dyslipidemias
Homo sapiens, Harmonizome dataset GeneRIF Biological Term Annotations

Set type: biological term
Association: gene-biological term associations from literature-supported statements describing functions of genes
Measurement: association by literature curation

Genes (7):
APOB IL6R PCSK9 PPARA PPARD PPARG TSPO
